Organism: Rattus norvegicus
Source: Alliance of Genome Resources disease annotations
Evidence codes: IEA electronic annotation

Associated genes (1):
- Pax6 (paired box 6): implicated via orthology, IEA based on PAX6 (Hsa)

Disease: coloboma of optic nerve
Identifier: DOID:11975
Synonyms: COLOBOMA OF OPTIC DISC; Congenital coloboma of the optic nerve; Morning glory syndrome; Optic nerve coloboma
Parent terms: is a coloboma; is a visual pathway disease
